Organism: Homo sapiens
Source: Harmonizome dataset Pathway Commons Protein-Protein Interactions
Set type: interacting protein
Association: protein-protein associations from low-throughput or high-throughput protein-protein interaction data
Measurement: association by data aggregation

Genes (13):
STK3, MAP1B, VAPA, VAPB, RASSF1, XPO6, MAP1S, FBXO6, UBC, TMEM109, CACYBP, STK4, ITPR1

Set: ITPRIP
inositol 1,4,5-trisphosphate receptor interacting protein. This gene encodes a membrane-associated protein that binds the inositol 1,4,5-trisphosphate receptor (ITPR). The encoded protein enhances the sensitivity of ITPR to intracellular calcium signaling. Alternative splicing results in multiple transcript variants. [provided by RefSeq, Dec 2012] (NCBI Entrez Gene Database, 85450)
Link: http://www.ncbi.nlm.nih.gov/gene/85450
